THRA (thyroid hormone receptor alpha)
Homo sapiens, ChEA3 tissue library, fibroblast

Content: genes co-expressed with the factor in samples of this tissue

Co-expressed genes (300):
ZBTB4, FKBP8, SBF1, PPP1R9B, LRP3, NBL1, EVI5L, ZSWIM8, ADD1, MLLT6, ZBTB7B, HR, PKN1, MAP3K10, HDAC5, IRF2BP1, CALM3, KIFC2, ADGRB2, APBB1, PITPNM1, PKD1, DTX3, ZBTB47, PIP4K2B,
TLE5, CRY2, MLLT1, PIK3R2, CHD3, ABR, TAOK2, ADGRA2, LAMA4, SPTAN1, RAB11FIP3, BRSK1, KDM5C, TOM1L2, FAM168A, CDC42BPB, PIK3R1, PRSS12, KBTBD11, KIAA0513, PI4KA, WDTC1, RARA, BRINP1, ATXN7L3,
GBF1, ATP9A, ZBTB22, SLC23A2, EXOC4, DLG4, ZNF512B, RP11-958N24.1, TBKBP1, SPTBN1, AP2A1, DDX24, NSMF, SMARCC2, UBXN6, FOXK1, MTSS2, SUPT5H, NUMA1, SBF2, TMEM250, SLC22A17, ZNF316, CIC, HERC1,
DUSP8, ZC3H7B, DUSP26, MEGF8, ABHD17A, PLEKHH3, TMEM259, EVL, ATF4, DCLK1, ZNF777, RNF40, KIDINS220, AGPAT3, KRTAP5-2, TTBK1, MFN2, STRN4, WDR82, PPP1R37, USF2, CUEDC1, ZFTRAF1, PDZRN3, DNAJB2,
SNPH, MYO18A, DVL1, MPRIP, RNF187, BTBD2, SMARCA2, TNRC18, RXRA, RAD23B, AP3D1, ARAP1, PKD1P1, GTPBP1, CTIF, MAZ, EXOC7, MIB2, KIF5C, VPS26B, GPSM1, PPP6R2, CNOT12, NCDN, NCAM2,
NRSN1, SSBP4, TRIL, FAM168B, PIP5K1C, PLEKHM2, ATP8B2, RABL6, SYT11, MINK1, GNA11, FAM171A2, GRINA, ACAP3, ANXA6, ST6GALNAC6, ZZEF1, FLYWCH1, ARHGEF11, NCOA1, MAPK3, DLX1, LDB1, ANK2, RARB,
GNB1, ATRN, RIMBP2, ZER1, USP20, LAMB2, TEF, TBC1D9, VPS13D, BBC3, PDE4DIP, PTPA, MAPK8IP3, LONP1, BCL2L1, SNAP25, JDP2, PCSK1N, ARHGEF25, NRXN2, APP, STK11, SMCR8, ZNF609, MRC2,
WIZ, INSYN1, HLA-A, VOPP1, SCAF1, SCRN1, SCAMP5, LRP1B, SH3GLB2, TMOD2, SNAP91, FAM53B, AKT1, CD99L2, NUCB1, FOXO6, CHST11, BLTP1, UBC, AP2A2, PLXNA1, PWWP2B, ABCA2, TNK2, ITPR1,
NBR1, HDLBP, ROBO1, RP11-1212A22.1, COL16A1, TCF20, CBX6, NR1D1, WRNIP1, ASCL5, TRAF7, RNF220, CDK16, SEPTIN5, ABHD8, SLC38A10, SPEG, GAK, MAP7D1, EIF4H, ZNF358, IP6K1, CLIP2, CLCN4, HLF,
KIRREL1, GASK1B, PGAP6, SCRT1, ARHGAP35, PTPRM, COL5A2, EFNA3, PSD, PACS2, BMF, SRC, DCAF8, ORMDL3, SBNO2, ADGRB3, OSBPL5, ARL8A, LZTS2, CEP170B, PRRC2B, RUSF1, NCAM1, ZNF862, HECTD4,
DVL3, CBX7, ABL1, WDR81, NDST1, TFE3, MTCL3, CYFIP2, CIRBP, OTUD5, SLC66A2, RUSC2, SLC4A2, LRP1, GLYR1, KANK2, DLX2, FZR1, CENPB, PPP1R12C, FAT4, PLXND1, MAST2, VSTM2L, FBXL19,
RAB35, SLC35E2B, LAMP1, NFIX, KCNAB2, AKAP8L, SIK3, RCAN2, USP35, ALKBH5, PLXNB2, CTDSP1, EEF2, RING1, GRK2, RXRB, SPG11, ESRRA, EHBP1L1, DMPK, GRAMD4, GRM5, FBXO31, NFE2L1, RGP1
